Organism: Homo sapiens
Source: Enrichr library Enrichr Users Contributed Lists 2020
Set type: gene lists contributed by users
Resource: https://maayanlab.cloud/Enrichr

Genes (26):
ABCA2 ASPA CERS2 CLDN10 CLDN11 CMTM5 CRYAB DBNDD2 ELOVL7 ENPP4 EPHB1 FEZ1 GATM GPM6B HAPLN2 LRRN1 MAL MAP7 PLCL1 QDPR REEP3 S100A16 SCCPDH SEC62 TNFRSF21
USP54

Set: PSMA coexpressed
